# COG8-congenital disorder of glycosylation

Organism: Homo sapiens
Source: GenCC gene-disease validity submissions

Genes (1):
- COG8 (component of oligomeric golgi complex 8): moderate (autosomal recessive, Ambry Genetics); strong (autosomal recessive, Labcorp Genetics (formerly Invitae)) PMID:17220172 PMID:17331980; supportive (autosomal recessive, Orphanet) PMID:17331980; definitive (autosomal recessive, ClinGen) PMID:16051600 PMID:17220172; 1 more

Identifier: MONDO:0012635
